# MP_DECREASED_RED_BLOOD_CELL_DISTRIBUTION_WIDTH

Organism: Mus musculus
Source: MSigDB 2026.2.Mm, Mammalian Phenotype Ontology

lower than normal coefficient of variance (reference range) of the red blood cell volume for an organism

Members (46):
- Synj1 (synaptojanin 1)
- Xbp1 (X-box binding protein 1)
- Duoxa2 (dual oxidase maturation factor 2)
- Dennd5b (DENN domain containing 5B)
- Chsy1 (chondroitin sulfate synthase 1)
- Bex2 (brain expressed X-linked 2)
- Trim9 (tripartite motif-containing 9)
- Alad (aminolevulinate, delta-, dehydratase)
- Dusp3 (dual specificity phosphatase 3 (vaccinia virus phosphatase VH1-related))
- Oplah (5-oxoprolinase (ATP-hydrolysing))
- Chd7 (chromodomain helicase DNA binding protein 7)
- Gnao1 (guanine nucleotide binding protein, alpha O)
- Mgat4b (mannoside acetylglucosaminyltransferase 4, isoenzyme B)
- Dicer1 (dicer 1, ribonuclease type III)
- Cd1d1 (CD1d1 antigen)
- Fam53b (family with sequence similarity 53, member B)
- Clpp (caseinolytic mitochondrial matrix peptidase proteolytic subunit)
- Slc6a4 (solute carrier family 6 (neurotransmitter transporter, serotonin), member 4)
- Atl2 (atlastin GTPase 2)
- Slc5a11 (solute carrier family 5 (sodium/glucose cotransporter), member 11)
- Fnip1 (folliculin interacting protein 1)
- Zbtb24 (zinc finger and BTB domain containing 24)
- Clock (clock circadian regulator)
- Ramp1 (receptor (calcitonin) activity modifying protein 1)
- Slc24a4 (solute carrier family 24 (sodium/potassium/calcium exchanger), member 4)
- Plac9 (placenta specific 9)
- Flnb (filamin, beta)
- Tfr2 (transferrin receptor 2)
- Zftraf1 (zinc finger TRAF type containing 1)
- C8b (complement component 8, beta polypeptide)
- Scand1 (SCAN domain-containing 1)
- Slc15a3 (solute carrier family 15, member 3)
- Phb1 (prohibitin 1)
- Gatm (glycine amidinotransferase (L-arginine:glycine amidinotransferase))
- Aars2 (alanyl-tRNA synthetase 2, mitochondrial)
- Chd1 (chromodomain helicase DNA binding protein 1)
- Glra2 (glycine receptor, alpha 2 subunit)
- Elovl5 (ELOVL fatty acid elongase 5)
- Sdc2 (syndecan 2)
- Ezh1 (enhancer of zeste 1 polycomb repressive complex 2 subunit)
- Pkn1 (protein kinase N1)
- Ppp1r14d (protein phosphatase 1, regulatory inhibitor subunit 14D)
- Ints12 (integrator complex subunit 12)
- Terf2ip (telomeric repeat binding factor 2, interacting protein)
- Cotl1 (coactosin like F-actin binding protein 1)
- Chic1 (cysteine-rich hydrophobic domain 1)

Exact source: MP:0010068
